# KRTAP5-6

Organism: Homo sapiens
Source: miEAA, miRTarBase mature

microRNAs (10):
hsa-miR-1243, hsa-miR-1261, hsa-miR-151a-3p, hsa-miR-186-5p, hsa-miR-3133, hsa-miR-3674, hsa-miR-3688-5p, hsa-miR-4463, hsa-miR-4499, hsa-miR-891a-3p
